Organism: Homo sapiens
Source: Probes & Drugs

Targets (21):
- GSK3A (glycogen synthase kinase 3 alpha): inhibitor; biochemical pActivity 7.36
- GSK3B (glycogen synthase kinase 3 beta): inhibitor; biochemical pActivity 7.27
- KMT2A (lysine methyltransferase 2A): biochemical pActivity 4.55
- MEN1 (menin 1): biochemical pActivity 4.55
- MYLK (myosin light chain kinase): biochemical pActivity 4.75
- PRKACA (protein kinase cAMP-activated catalytic subunit alpha): biochemical pActivity 5.23
- PRKACB (protein kinase cAMP-activated catalytic subunit beta): biochemical pActivity 5.23
- PRKACG (protein kinase cAMP-activated catalytic subunit gamma): biochemical pActivity 5.23
- PRKCA (protein kinase C alpha): biochemical pActivity 7.38
- PRKCB (protein kinase C beta): biochemical pActivity 7.38
- PRKCD (protein kinase C delta): biochemical pActivity 7.38
- PRKCE (protein kinase C epsilon): biochemical pActivity 7.38
- PRKCG (protein kinase C gamma): biochemical pActivity 7.38
- PRKCH (protein kinase C eta): biochemical pActivity 7.38
- PRKCQ (protein kinase C theta): biochemical pActivity 7.38
- PRKCZ (protein kinase C zeta): biochemical pActivity 7.38
- PRKD1 (protein kinase D1): biochemical pActivity 5.7
- PRKD3 (protein kinase D3): biochemical pActivity 5.7
- RECQL (RecQ like helicase): biochemical pActivity 4.45
- RPS6KA6 (ribosomal protein S6 kinase A6): inhibitor; biochemical pActivity 7.25
- RPS6KB1 (ribosomal protein S6 kinase B1): inhibitor; biochemical pActivity 5.8

Compound: Ro-31-8830
